S100A16 (Homo sapiens): relations recorded in curated interaction databases

S100A16 interacts with APP (BioGRID) [PMID 21832049]; CD274 (BioGRID) [PMID 32941674]; CPNE2 (BioGRID) [PMID 22939629]; DPPA4 (BioGRID) [PMID 33961781]; ENG (IntAct/BioGRID) [PMID 31540324]; ERBB2 (IntAct) [PMID 24189400]; ESR2 (BioGRID) [PMID 29509190]; ESRRB (BioGRID) [PMID 24189400]; FBXO7 (BioGRID) [PMID 27503909]; GABARAPL1 (IntAct) [PMID 20562859]; GMCL1 (BioGRID) [PMID 33961781]; HNRNPA2B1 (BioGRID) [PMID 22939629]; HSPA8 (BioGRID) [PMID 32687490]; HTRA4 (IntAct/BioGRID) [PMID 31470122]; HYOU1 (BioGRID) [PMID 35831314]; IDH3A (BioGRID) [PMID 22939629]; LATS1 (BioGRID) [PMID 35941108]; MAPT (IntAct) [PMID 35063084]; MCPH1 (BioGRID) [PMID 29150431]; MOV10 (BioGRID) [PMID 22658674]; MPST (BioGRID) [PMID 22939629]; MSN (BioGRID) [PMID 22939629]; NRAS (IntAct) [PMID 30194290]; NUDCD2 (BioGRID) [PMID 32665550]; NXF1 (BioGRID) [PMID 22658674].
S100A16 interacts with OXCT1 (BioGRID) [PMID 22939629]; PDE4DIP (BioGRID) [PMID 33961781]; PI4KAP1 (BioGRID) [PMID 33961781]; PNPT1 (BioGRID) [PMID 35831314]; PRXL2A (BioGRID) [PMID 33961781]; PTDSS1 (BioGRID) [PMID 33961781]; RIPPLY3 (BioGRID) [PMID 33961781]; RPS27A (BioGRID) [PMID 22939629]; RTN4 (BioGRID) [PMID 22939629]; S100A14 (IntAct/BioGRID) [PMID 16189514, 25416956, 32296183]; SEC22B (BioGRID) [PMID 22939629]; SGSH (BioGRID) [PMID 22939629]; SNRPA1 (BioGRID) [PMID 22939629]; SNX27 (BioGRID) [PMID 34315543]; SOX2 (BioGRID) [PMID 34732716]; SRRT (BioGRID) [PMID 33961781]; ST6GALNAC6 (BioGRID) [PMID 33961781]; ST7 (BioGRID) [PMID 33961781]; STIM1 (BioGRID) [PMID 22939629]; STMN1 (BioGRID) [PMID 22939629]; SUCLA2 (BioGRID) [PMID 22939629]; SUCLG1 (BioGRID) [PMID 22939629]; SUCLG2 (BioGRID) [PMID 22939629]; TBC1D22B (IntAct/BioGRID) [PMID 28514442, 33961781]; TCOF1 (BioGRID) [PMID 22939629].
S100A16 interacts with TMED10 (BioGRID) [PMID 22939629]; TMEM177 (BioGRID) [PMID 22939629]; TMEM9 (BioGRID) [PMID 22939629]; TOR1AIP1 (BioGRID) [PMID 22939629]; TP53 (IntAct) [PMID 31837246]; TRIM67 (BioGRID) [PMID 36215168]; TRPC4AP (BioGRID) [PMID 37689310]; TSPAN6 (BioGRID) [PMID 33961781]; TST (BioGRID) [PMID 22939629]; UBA52 (BioGRID) [PMID 22939629]; UBAC2 (IntAct/BioGRID) [PMID 26186194, 28514442]; UBB (BioGRID) [PMID 22939629]; UBC (BioGRID) [PMID 22939629]; UBXN1 (BioGRID) [PMID 22939629]; UCHL5 (BioGRID) [PMID 21800051]; VAMP2 (BioGRID) [PMID 22939629]; VAPB (BioGRID) [PMID 22939629]; XRCC1 (BioGRID) [PMID 22939629]; ZFP36L2 (BioGRID) [PMID 29449217]; ZIC1 (IntAct/BioGRID) [PMID 28514442, 33961781]; ZNHIT1 (HPRD) [PMID 16189514]; ZRANB1 (BioGRID) [PMID 35944360].